Organism: Homo sapiens
Source: Rat Genome Database disease ontology annotations
Evidence codes: EXP inferred from experiment; IAGP association of genotype and phenotype

Genes annotated directly (1):
- EFEMP1 (EGF-like fibulin extracellular matrix protein 1): EXP from CTD; IAGP from ClinVar; IAGP from OMIM; 2 more

Disease: Glaucoma 1, Open Angle, H
Identifier: DOID:9003598
Synonyms: GLC1H
Parent terms: is a primary open angle glaucoma
